# regulation of tube size (GO:0035150)

Organism: Drosophila melanogaster
Source: FlyEnrichr library GO Biological Process 2018
Set type: genes annotated to a Gene Ontology biological process

Genes (23):
- Lac (Lachesin)
- knrl (knirps-like)
- crim (crimpled)
- Gasp (gasp)
- nrv2 (nervana 2)
- Nrg (Neuroglian)
- pck (pickel)
- ttk (tramtrack)
- Nrx-IV (Neurexin IV)
- mmy (mummy)
- obst-A (obstructor-A)
- Sec24CD (Secretory 24CD)
- tnc (tenectin)
- conv (convoluted)
- cold (coiled)
- knk (knickkopf)
- vari (varicose)
- Rho1 (Rho1)
- cora (coracle)
- sinu (sinuous)
- kni (knirps)
- crok (crooked)
- Gli (Gliotactin)
